# autosomal dominant hypocalcemia 1

Organism: Rattus norvegicus
Source: Alliance of Genome Resources disease annotations
Evidence codes: IEA electronic annotation

An autosomal dominant hypocalcemia disease that has material basis in heterozygous mutation in the calcium sensing receptor gene (CASR) on chromosome 3q21.

Associated genes (1):
- Casr (calcium-sensing receptor): implicated via orthology, IEA based on CASR (Hsa); IEA based on Casr (Mmu)

Identifier: DOID:0090107
Synonyms: familial hypocalcemia; hypercalciuric hypocalcemia; Hypercalciuric Hypocalcemia, Familial; HYPOC1; hypoparathyroidism, autosomal dominant
Parent terms: is a autosomal dominant hypocalcemia; is a hypoparathyroidism; is a Hypercalciuria
